Organism: Homo sapiens
Source: miEAA, NPInter mature

microRNAs (23):
hsa-miR-224-5p, hsa-miR-892c-3p, hsa-miR-29b-2-5p, hsa-miR-6835-3p, hsa-miR-5195-3p, hsa-miR-1224-3p, hsa-miR-96-5p, hsa-miR-452-3p, hsa-miR-409-5p, hsa-miR-204-3p, hsa-miR-30b-3p, hsa-miR-196b-3p, hsa-miR-490-3p, hsa-miR-30e-3p, hsa-miR-30d-3p, hsa-miR-145-3p, hsa-miR-370-3p, hsa-miR-29a-5p, hsa-miR-223-3p, hsa-miR-188-3p, hsa-miR-6893-3p, hsa-miR-4676-3p, hsa-miR-211-3p

microRNA set: RP11-290F5.2
